GO term: neural precursor cell proliferation
Species: Gallus gallus
Database: Gene Ontology annotations
Description: The multiplication or reproduction of neural precursor cells, resulting in the expansion of a cell population. A neural precursor cell is either a nervous system stem cell or a nervous system progenitor cell.
Identifier: GO:0061351
Parent terms: is a cell population proliferation
Child terms with annotated genes: neuroblast proliferation (10); cell proliferation in hindbrain (1); cell proliferation in forebrain (9); cell proliferation in midbrain (1); oligodendrocyte progenitor proliferation (1)
Aspect: biological process
Evidence codes: IEA electronic annotation

Genes annotated directly: involved in, IEA (7):
- HEATR1 (HEAT repeat containing 1)
- BLOC1S2 (biogenesis of lysosomal organelles complex 1 subunit 2)
- EPHB1 (EPH receptor B1)
- NDUFS2 (NADH:ubiquinone oxidoreductase core subunit S2)
- MELK (maternal embryonic leucine zipper kinase)
- TRIM3 (tripartite motif containing 3)
- TRNP1 (TMF1-regulated nuclear protein 1)

Further genes annotated to more specific terms (20):
AKNA, ARHGEF2, DCT, DISC1, DIXDC1, DOCK7, HOOK3, IGF1, KCNA1, KIF14, MIOS, NFIB, PCM1, PLXNB2, RAB10, RACGAP1, SHH, SIX3, SOX5, WNT2
